# PD123319

Organism: Homo sapiens
Source: Probes & Drugs

Targets (15):
- MEN1 (menin 1): biochemical pActivity 4.4
- HSD17B10 (hydroxysteroid 17-beta dehydrogenase 10): biochemical pActivity 4.4
- AGTR1 (angiotensin II receptor type 1): biochemical pActivity 7.07
- KMT2A (lysine methyltransferase 2A): biochemical pActivity 4.4
- FPR1 (formyl peptide receptor 1): cellular pActivity 5.41
- ALDH1A1 (aldehyde dehydrogenase 1 family member A1): biochemical pActivity 4.4
- CYP2C9 (cytochrome P450 family 2 subfamily C member 9): biochemical pActivity 4.9
- AGTR2 (angiotensin II receptor type 2): antagonist; biochemical pActivity 8.95
- FFP: biochemical pActivity 5.55
- CYP2D6 (cytochrome P450 family 2 subfamily D member 6 (gene/pseudogene)): biochemical pActivity 4.4
- CYP3A4 (cytochrome P450 family 3 subfamily A member 4): biochemical pActivity 4.9
- KDM4E (lysine demethylase 4E): biochemical pActivity 4.5
- CYP2C19 (cytochrome P450 family 2 subfamily C member 19): biochemical pActivity 5.8
- ALOX15 (arachidonate 15-lipoxygenase): biochemical pActivity 4.7
- CYP1A2 (cytochrome P450 family 1 subfamily A member 2): biochemical pActivity 4.6
